GO term: monoferuloyl di-(hydroxyferuloyl) spermidine meta-hydroxylase activity
Species: Arabidopsis thaliana
Database: Gene Ontology annotations
Description: Catalysis of the reaction: monoferuloyl di-(hydroxyferuloyl) spermidine + NADPH + O2 = tri-(hydroxyferuloyl) spermidine + NADP+ + H2O.
Identifier: GO:0072552
Parent terms: is a tri-(feruloyl or hydroxyferuloyl) spermidine meta-hydroxylase activity
Aspect: molecular function
Evidence codes: IMP mutant phenotype

Genes annotated directly (1):
- CYP98A8 (cytochrome P450, family 98, subfamily A, polypeptide 8): enables, IMP PMID:19779199
